glucuronylgalactosylproteoglycan 4-beta-N-acetylgalactosaminyltransferase activity
Xenopus tropicalis, Gene Ontology annotations

Catalysis of the reaction: D-glucuronyl-1,3-beta-D-galactosylproteoglycan + UDP-N-acetylgalactosamine = N-acetyl-D-galactosaminyl-1,4-beta-D-glucuronyl-1,3-beta-D-galactosylproteoglycan + UDP.

Identifier: GO:0047237
Synonyms: glucuronylgalactosylproteoglycan beta-1,4-N-acetylgalactosaminyltransferase activity; N-acetylgalactosaminyltransferase I activity
Parent terms: is a acetylgalactosaminyltransferase activity
Aspect: molecular function
Evidence codes: IEA electronic annotation

Genes annotated directly (2):
- csgalnact1 (chondroitin sulfate N-acetylgalactosaminyltransferase 1): enables, IEA
- csgalnact2 (chondroitin sulfate N-acetylgalactosaminyltransferase 2): enables, IEA
